Organism: Homo sapiens
Source: Gene Ontology annotations
Aspect: biological process
Evidence codes: IBA biological aspect of ancestor

Genes annotated directly (1):
- ACADS (acyl-CoA dehydrogenase short chain): involved in, IBA

GO term: butyrate catabolic process
The chemical reactions and pathways resulting in the breakdown of butyrate, the anion of butyric acid.
Identifier: GO:0046359
Synonyms: butanoic acid breakdown; butanoic acid catabolic process; butanoic acid catabolism; butanoic acid degradation; butyrate breakdown; butyrate catabolism
Parent terms: is a butyrate metabolic process; is a short-chain fatty acid catabolic process
